boutonneuse fever
Homo sapiens, Alliance of Genome Resources disease annotations

A spotted fever that has material basis in Rickettsia conorii subsp conorii, which is transmitted by dog tick (Rhipicephalus sanguineus). The infection has symptom fever, has symptom eschar (usually single), has symptom regional adenopathy, has symptom maculopapular rash on extremities.

Identifier: DOID:14095
Synonyms: African tick typhus; Boutonneuse disease; Boutonneuse fevers; Kenyan tick typhus; Kenya tick typhus; Marseilles fever
Parent terms: is a spotted fever
Evidence codes: IEP expression pattern

Associated genes (2):
- CFB (complement factor B): marker, IEP PMID:3361150
- C3 (complement C3): marker, IEP PMID:3361150
